GOLIM4
Homo sapiens, Enrichr library BioPlex 2017

Set type: proteins that physically interact with the named protein or belong to its complex
Resource: http://bioplex.hms.harvard.edu/

Genes (21):
- SLC39A4 (solute carrier family 39 member 4)
- KCNS3 (potassium voltage-gated channel modifier subfamily S member 3)
- B3GAT3 (beta-1,3-glucuronyltransferase 3)
- HLA-DPA1 (major histocompatibility complex, class II, DP alpha 1)
- FCGRT (Fc gamma receptor and transporter)
- HAUS7 (HAUS augmin like complex subunit 7)
- RAET1E (retinoic acid early transcript 1E)
- MRAP2 (melanocortin 2 receptor accessory protein 2)
- BATF3 (basic leucine zipper ATF-like transcription factor 3)
- TRDN (triadin)
- CSGALNACT2 (chondroitin sulfate N-acetylgalactosaminyltransferase 2)
- PTPRU (protein tyrosine phosphatase receptor type U)
- GDPD5 (glycerophosphodiester phosphodiesterase domain containing 5)
- ATP2B2 (ATPase plasma membrane Ca2+ transporting 2)
- SYNE4 (spectrin repeat containing nuclear envelope family member 4)
- DCAF12 (DDB1 and CUL4 associated factor 12)
- UST (uronyl 2-sulfotransferase)
- FUT1 (fucosyltransferase 1 (H blood group))
- POMK (protein O-mannose kinase)
- CD79B (CD79b molecule)
- SPACA1 (sperm acrosome associated 1)
